# nuclear estrogen receptor binding

Organism: Homo sapiens
Source: Harmonizome dataset GO Molecular Function Annotations 2025
Set type: molecular function
Association: gene-molecular function associations from curated gene annotations
Measurement: association by literature curation

Genes (36):
ARID5A, CCDC62, CNOT1, CTNNB1, DCAF1, DCAF13, DDX54, DNAAF4, ESR1, ISL1, LATS1, LCOR, LEF1, MBD4, MMS19, NCOA1, NCOA6, NKX3-1, NRIP1, NSD1, PADI2, PAGR1, PHB2, PPARGC1B, PPID,
PRMT2, RERG, SRARP, STRN, TACC1, TAF10, TRIP4, WBP2, WIPI1, XBP1, ZNF366

Link: http://amigo.geneontology.org/amigo/term/GO:0030331
